PMC8065657 F1
Homo sapiens, Enrichr library PFOCR Pathways 2023

Study: PMC8065657
Set type: genes read from a pathway figure of a published paper
Resource: https://pfocr.wikipathways.org/

Genes (9):
- MMP1A
- FADD (Fas associated via death domain)
- SPHK1 (sphingosine kinase 1)
- SRC (SRC proto-oncogene, non-receptor tyrosine kinase)
- RIPK1 (receptor interacting serine/threonine kinase 1)
- MMP1 (matrix metallopeptidase 1)
- TRAF2 (TNF receptor associated factor 2)
- RAC1 (Rac family small GTPase 1)
- STAT3 (signal transducer and activator of transcription 3)
